microRNA set: ITGB3
Species: Homo sapiens
Database: miEAA, TransmiR Transcription factors precursor

microRNAs (1):
- hsa-mir-150
